GO term: histone H4K5ac reader activity
Species: Rattus norvegicus
Database: Gene Ontology annotations
Description: A histone reader that recognizes a histone H4 acetylated at lysine 5.
Identifier: GO:0140012
Parent terms: is a histone H4 reader activity
Aspect: molecular function
Evidence codes: IEA electronic annotation; ISO sequence orthology; ISS sequence or structural similarity

Genes annotated directly (2):
- Brd2 (bromodomain containing 2): enables, ISS; IEA; ISO
- Brd4 (bromodomain containing 4): enables, ISO
